MPO Gene-Phenotype Associations
Organism: Mus musculus (genes given as human orthologs)
Source: Harmonizome
observed phenotypes of transgenic mice collected from mouse phenotyping studies

## abnormal hair cycle catagen phase
anomaly in the phase of the hair growth cycle during which cell proliferation ceases, the hair follicle shortens, and an anchored hair is produced (Mammalian Phenotype Ontology, MP_0008859)
Genes: CTSV, DSG4, ESR2, MAGED1, PFKL, TRPV1

## absent patella
Absence of the patella. (Human Phenotype Ontology, HP_0006443)
Genes: FSTL1, LMX1B, PCSK5, PITX1, ZBTB16

## abnormal mandibular nerve branching
malformed or misprojected axons of the mandibular nerve (Mammalian Phenotype Ontology, MP_0001068)
Genes: DLX2, EDNRA, NRG1, TBX1

## increased pulmonary vascular resistance
Genes: BMPR2

## absent brain internal capsule
absence of the area of white matter in the brain that lies between the lenticular and caudate nuclei, and contains a group of myelinated ascending and descending axonal fiber tracts that connects the cerebral cortex to the brain stem and spinal cord (Mammalian Phenotype Ontology, MP_0008129)
Genes: CELSR3, FBXO45, FZD3, ISLR2, TTL

## trachea hypoplasia
underdevelopment or reduced size of the trachea, usually due a reduced number of cells (Mammalian Phenotype Ontology, MP_0010882)
Genes: GLI2

## abnormal retinol metabolism
altered ability to metabolize retinol, which plays an essential role in metabolic functioning of the retina, and growth of and differentiation (Mammalian Phenotype Ontology, MP_0005444)
Genes: ADH1C, ADH7, DHRS3, RBP1, TTR

## pharyngeal arch artery hypoplasia
underdevelopment or reduced size of the vessels formed within the six (five in mammals) pairs of branchial arches in embryogenesis; in the adult, some of these vessels give rise to the great vessels (Mammalian Phenotype Ontology, MP_0012492)
Genes: FOXO1, HIF1A, NKX2-5

## decreased axial mesoderm size
reduced size or deficiency of the part of the middle of the three primary germ layers of the embryo which includes the prechordal mesoderm and the chordamesoderm and gives rise to the prechordal plate and to the notochord (Mammalian Phenotype Ontology, MP_0012272)
Genes: EPB41L5, PITX2, PRKAR1A

## decreased susceptibility to induced muscular atrophy
less than expected wasting of muscle tissue after experimental manipulation (starvation, neurectomy, immobilization, etc) (Mammalian Phenotype Ontology, MP_0004064)
Genes: TRIM63

## small prostate gland ventral lobe
reduced size of the rodent prostate lobe that is located below the ventral aspect of the bladder neck (Mammalian Phenotype Ontology, MP_0000661)
Genes: HOXA13, NKX3-1, NOG, PLAG1, PRL

## absent placenta hemotrichorial membrane
absence of the three trophoblast cell layers found in rodent placentas between fetal blood vessels and maternal blood sinuses (Mammalian Phenotype Ontology, MP_0012127)
Genes: SLC8A1

## abnormal parotid gland morphology
any structural anomaly of either of the largest of the major salivary glands situated below and in front of each ear (Mammalian Phenotype Ontology, MP_0003452)
Genes: BHLHA15, CCR7, E2F1, GNPTAB, KCNN4, SIX1

## small trachea
reduced size of the tube descending from the larynx and branching into the right and left main bronchi (Mammalian Phenotype Ontology, MP_0004549)
Genes: ALDH1A2, CHRD, GLI2, HOXA3, TRAF4, WNT5A

## pterygoid bone hypoplasia
underdevelopment or reduced size, usually due to a reduced number of cells, in the bone region which corresponds to the inner plate of the pterygoid process of the mammalian skull (Mammalian Phenotype Ontology, MP_0004455)
Genes: MN1, PRRX1

## ascending aorta hypoplasia
underdevelopment or reduced size of the portion of the aorta that arises from the base of the left ventricle and extends upward to the aortic arch and from which the coronary arteries arise, usually due to reduced cell number (Mammalian Phenotype Ontology, MP_0010469)
Genes: ATP2A2, HECTD1, TGFB2

## increased osteoid volume
increase in the amount of space occupied by newly formed organic bone matrix secreted by osteoblasts (Mammalian Phenotype Ontology, MP_0010926)
Genes: ANO6, VDR

## short scala media
reduced length of the spirally arranged membranous tube suspended within the cochlea, lying between and separating the scala vestibuli and scala tympani (Mammalian Phenotype Ontology, MP_0008307)
Genes: LMX1A, NR2F1, PAX2, SOBP, VANGL2

## otic hypertelorism
greater than normal space between the outer ears (Mammalian Phenotype Ontology, MP_0000025)
Genes: CRKL

## absent pharyngeal arch arteries
absence of the vessels formed within the six (five in mammals) pairs of branchial arches in embryogenesis; in the adult, some of these vessels give rise to the great vessels (Mammalian Phenotype Ontology, MP_0012493)
Genes: ALDH1A2, EFNB2, HIF1A, TBX1

## abnormal urine glycosaminoglycan level
any change in the amount of glycosaminoglycan in the urine, including chondroitin sulfate, dermatan sulfate, keratan sulfate, heparin sulfate, heparin, and/or hyaluronan and other long unbranched polysaccharides consisting of a repeating disaccharide unit (Mammalian Phenotype Ontology, MP_0011472)
Genes: ARSB, ESR2, GALNS, GUSB, IDUA

## increased birth body size
increase in average body size at birth compared to controls (Mammalian Phenotype Ontology, MP_0009702)
Genes: GNAS, GRB10, IGF2R

## abnormal brain dura mater morphology
any structural anomaly of the fibrous membrane forming the outer of the three coverings that surrounds the brain within the cranial cavity; consists of two layers including the periosteal layer and the meningeal layer (Mammalian Phenotype Ontology, MP_0009025)
Genes: GLRB, HIC1

## decreased pulmonary vascular resistance
less than the normal force opposing blood flow in the lung blood vessels (Mammalian Phenotype Ontology, MP_0003035)
Genes: PTGER4

## spleen vascular congestion
obstruction of the normal flux of blood within the blood vessel network of the spleen (Mammalian Phenotype Ontology, MP_0010020)
Genes: MORF4L1, PECAM1

## parathyroid hypoplasia
Developmental hypoplasia of the parathyroid gland. (Human Phenotype Ontology, HP_0000860)
Genes: ECE1, GCM2, HOXA1, PHC1

## otic capsule hypoplasia
underdevelopment or reduced size, usually due to a reduced number of cells, of the cartilage or bony capsule surrounding the inner ear mechanism (Mammalian Phenotype Ontology, MP_0006289)
Genes: DLX5, GBX2

## abnormal sublingual ganglion morphology
any structural anomaly of the small parasympathetic ganglion found anterior to the submandibular gland that provides postsynaptic fibers to the sublingual gland (Mammalian Phenotype Ontology, MP_0010105)
Genes: PHOX2A

## abnormal papillary duct morphology
any structural anomaly of the largest straight excretory ducts in the kidney medulla and papillae that are a continuation of the collecting tubules, and that open into the area cribosa (Mammalian Phenotype Ontology, MP_0011331)
Genes: DLG5, FGF7, PKD2, PKHD1, UMOD

## decreased podocyte number
reduced number of the modified epithelial cells of the visceral layer of the Bowman capsule in the renal corpuscle (Mammalian Phenotype Ontology, MP_0011753)
Genes: ACTN4, CCNI, CD151, CRIM1, GDNF

